polyneuropathy
Homo sapiens, GenCC gene-disease validity submissions

Identifier: MONDO:0001824

Genes (1):
- NDC1 (NDC1 transmembrane nucleoporin): limited (autosomal recessive, Ambry Genetics)
